Organism: Gallus gallus
Source: Gene Ontology annotations
Aspect: biological process
Evidence codes: IBA biological aspect of ancestor; IEA electronic annotation; ISS sequence or structural similarity

Genes annotated directly (7):
- CEP126 (centrosomal protein 126): involved in, IEA; IBA
- CHP1 (calcineurin like EF-hand protein 1): involved in, ISS
- DCTN1 (dynactin subunit 1): involved in, ISS
- HOOK1 (hook microtubule tethering protein 1): involved in, IEA; IBA
- HOOK3 (hook microtubule tethering protein 3): involved in, IEA; IBA
- MAP10 (microtubule associated protein 10): involved in, IBA; IEA
- SLAIN2 (SLAIN motif family member 2): involved in, IBA; IEA

Genes annotated directly: involved in, IEA (6):
- CIB1 (calcium and integrin binding family member 1)
- LOC107051263 (fibronectin type III and SPRY domain-containing protein 1-like)
- PCM1 (pericentriolar material 1)
- PLK3 (polo like kinase 3)
- SLK (STE20 like kinase)
- TUBG1 (tubulin gamma 1)

Genes annotated directly: involved in, IBA (16):
CAMSAP1, CAMSAP2, CCDC88A, CLIP1, CLIP2, CLIP4, CRIPT, DYNC1H1, LOC100859468, SLAIN1, TUBGCP2, TUBGCP3, TUBGCP4, TUBGCP5, TUBGCP6, WDR73

Further genes annotated to more specific terms (14):
DLG1, PAFAH1B1, PPFIA1, EZR, KANK1, NUMA1, TACC2, LIMK2, KIF21A, KIF19, PLK1, TACC3, PPFIBP1, RAB11A

GO term: cytoplasmic microtubule organization
A process that is carried out at the cellular level which results in the assembly, arrangement of constituent parts, or disassembly of structures formed of microtubules and associated proteins in the cytoplasm of a cell.
Identifier: GO:0031122
Synonyms: cytoplasmic microtubule organisation
Parent terms: is a microtubule cytoskeleton organization; is a supramolecular fiber organization
Child terms with annotated genes: cytoplasmic microtubule depolymerization (1); astral microtubule organization (8); cortical microtubule organization (7)
